Organism: Homo sapiens
Source: KEA3, STRING library
Content: functional partners from STRING

Associated proteins (461):
ABCC10, KRAS, FBXW11, XXYLT1, LMNA, MSH2, PKP3, AGK, LATS1, MKKS, CDKN1B, EML1, NOTCH2NLA, AMER2, DCDC1, CUL1, CNKSR1, MYC, STK3, MIB2, GAK, EML2, PPP2R5B, MAP2K2, NUMA1,
VEGFA, PIK3CA, VCL, ZNF354A, NR1I2, EFNB1, NMUR1, CRTC1, SLC13A5, NOTCH3, AXIN1, SLC12A8, JAK2, MAP4, USP50, MELK, CAPZA1, USP16, AKAP11, MAPRE1, GRIK4, CSK, MAPRE3, BRCA2, TAOK3,
NOTCH1, LRRK1, PARD3, MPRIP, GP1BA, ARAF, SRC, VRK1, APBB3, WDR64, TRAK2, LLGL2, HSPBAP1, TSC2, GCM1, MTCL1, ESRP2, CPSF3, DLG3, MLH1, ROCK2, ACP5, NUMB, ARRB2, CGN,
TRAIP, DYRK1B, KIF21A, ESYT2, SLC13A2, PPP2R1A, PJA2, PIN4, CAPZB, NFATC1, PIM3, SNRK, MIB1, SMAD7, SPART, HCN2, BCL2L11, PSMD14, RTN1, EPRS1, TRIP12, EED, IKBKB, HRAS, YWHAE,
FGB, SST, HDAC7, KIAA1549, PIM2, CAB39L, RAP1B, RAP1A, SFN, YWHAB, PPP2R1B, TEAD1, PRKAA1, CREBBP, MAP2, DYRK3, WEE1, CDKN1A, AGAP2, PLOD2, ZC3HAV1, IFRD1, EPHA3, ESYT3, TEAD3,
PRPSAP2, NUAK2, MAP1S, F10, TLR2, WDTC1, PASK, CXXC4, VWF, PDLIM4, ZC3H7A, MSH4, USP34, YWHAZ, USP45, HDAC5, CDH1, SIK2, PARD6G, NFE2L1, PKN2, HUNK, RSPH3, CNBP, EHBP1L1,
SLC35F1, SRL, PTPRU, APBB1IP, HROB, TNF, ZAR1L, CCL27, KLK1, MEIOC, PARD6B, PRKCI, ARHGEF2, MAP7, P2RY1, PARD6A, ZNF592, ARHGAP1, UCN, MAP3K11, HERC1, BRD4, INS, BTNL3, MAP1B,
OR5F1, IPMK, GDF9, YAP1, DACT2, AP3B1, PAK4, SLC26A3, YWHAQ, BTG4, HSF1, TEAD4, NTRK2, TBC1D4, YWHAH, PAPSS1, KSR2, EML3, YWHAG, BRAF, BMP15, STK11, PKP1, NR3C1, TMCC2,
DLG4, TNFSF11, PHKA1, AXIN2, SP7, WLS, CRB2, FLRT2, CREM, GALNT3, F2RL1, PRTN3, NOTCH2, ZRANB1, CHEK2, CDC25A, GP6, USP24, SIPA1L1, MITF, CERT1, P2RY12, SOX6, ENAH, BRD3,
MAP3K21, DLG5, ANLN, KLC2, CLSTN1, GALNT12, S100A8, TUT1, SMAD4, MUTYH, RALGAPA1, SELP, POLR3A, MAPK3, HIC1, TRIM24, PEBP1, KANSL2, ATG7, LATS2, ALOX12, TP53, KDM7A, NUAK1, ARRB1,
PPP2CB, PLLP, EIF2A, MAP2K7, CDC25B, CD55, USP21, DAB2IP, STRADA, F2RL3, PIM1, TMEM263, CDC37, DYRK2, LRP5, PARD3B, TLN1, AKT2, FAM131B, CRTC3, PKP2, AGGF1, ESRP1, CPED1, TNFRSF11A,
MAP6, APELA, ATIC, PPP2R5A, BTG3, PTEN, CA5A, MACF1, ATP6V0C, BRAP, IQGAP1, MYLK2, ITGB3, FAT1, IL17RD, AGTRAP, HAP1, SEM1, STK4, MCRS1, NRAS, SOST, CLCN6, SRPK1, CUX1,
PLOD1, SAP30BP, FOSL2, FAT3, PLA2G2A, CAB39, IMPA1, BRSK2, STARD3NL, TRAK1, USP47, CRB1, GPBP1, PUM1, CA4, MSH6, FGG, DEPDC1, PPME1, RGS14, F3, CRTC2, NRROS, CELSR3, ALYREF,
BAIAP2, MT-CO1, HCN4, DAZL, POLD1, LLGL1, NTRK3, RASGRF1, UBB, FN1, CTNNB1, SZRD1, A1BG-AS1, DCPS, PPP2CA, MARK2, DRD4, FOSB, CLUH, MAPT, MEX3D, MAP2K1, AKAP9, HNRNPDL, MLH3,
IGF2, DLG1, LRRK2, CLASP2, TLR4, PPARG, MAPKAPK5, GUCY2F, USP9X, HERC2, FRMD6, TBC1D13, PIK3CD, FGA, LTB, SPTBN1, RAF1, MTFR1, PRKN, TFE3, IBTK, TENT4A, RAPGEF6, MAP9, HDAC9,
FBXO7, EPCAM, ADAT2, LTBP2, MEX3C, CGREF1, KSR1, RALGAPA2, PDIK1L, HDAC4, SLC9A1, BRSK1, UNG, F2R, PPM1B, PPP2R5D, TAOK1, SLC16A11, KLK6, RSPO2, SLK, DLG2, CDC25C, FOXL1, PRKCQ,
RBFOX2, PPP2R5E, CDCA7L, PALS1, ITGA2B, DYM, GREM1, SOS2, VPS39, CTSG, ADD3, CDC7, DYRK1A, RNF216, ZBTB40, NOTUM, KRTAP5-6, PPP2R5C, SYNRG, MEPE, ZAR1, CYCS, ALOX15, FAM114A2, CNKSR2,
CDC42, CLIP2, PKDCC, RPS27A, WNT16, TXK, TGDS, RHOA, CDH19, JAG2, SND1, IQCK, ASPSCR1, CKAP5, PMS2, TAP2, BRS3, QKI, KLHL10, MAPK1, MYH11, PTPRK, JAG1, FXR1, CIART,
TNFRSF11B, PCBP2, BTRC, PI4KB, FAM3C, SRPK2, TJP1, PKIA, PMS1, BEGAIN, TEAD2

Kinase: MARK3 (microtubule affinity regulating kinase 3)
